CLPTM1
Homo sapiens, miEAA, miRTarBase mature

microRNAs (10):
hsa-miR-4485-3p hsa-miR-324-5p hsa-miR-186-5p hsa-miR-4253 hsa-miR-10b-5p hsa-miR-1272 hsa-miR-3945 hsa-miR-887-3p hsa-miR-17-5p hsa-miR-6862-5p
